Set: SNUC5 LARGE INTESTINE
Species: Homo sapiens
Database: Enrichr library Cancer Cell Line Encyclopedia
Set type: genes highly expressed in a cancer cell line relative to other lines
Resource: https://portals.broadinstitute.org/ccle/home

Genes (32):
TRIML2, HOXB8, PIWIL1, ELOVL3, TNFSF15, TMEM88, RBMS2, TMEM74B, FGF19, FOXJ1, MUC4, ANKRD1, CORIN, FRAS1, LOC100505912, SLCO1B1, NTSR1, GIPC2, C4BPB, PADI1, KCNRG, RNF39, SLC4A11, CATSPER3, MATN3,
CYSRT1, CES3, RNF215, FAM209A, PPBP, LYG1, ALDH8A1
